Crescendo Transient Ischemic Attacks
Homo sapiens, Harmonizome dataset DisGeNET Gene-Disease Associations

Link: https://www.disgenet.org/browser/0/1/0/C0751021
Set type: disease
Association: gene-disease associations curated from genetic association studies
Measurement: genetic association by data aggregation from genome-wide association and other genetic association studies

Genes (10):
ADORA1, BAD, C3, CASP9, CYCS, HTRA2, ILK, NDRG2, SOD1, SOD2
